Organism: Homo sapiens
Source: miEAA, miRWalk GO mature

microRNAs (26):
- hsa-miR-129-5p
- hsa-miR-30a-5p
- hsa-miR-10b-5p
- hsa-miR-141-3p
- hsa-miR-23b-3p
- hsa-miR-199b-5p
- hsa-miR-200c-3p
- hsa-miR-181a-5p
- hsa-miR-144-3p
- hsa-miR-222-3p
- hsa-miR-24-3p
- hsa-miR-34a-5p
- hsa-miR-27b-3p
- hsa-miR-92a-3p
- hsa-let-7b-5p
- hsa-miR-296-3p
- hsa-miR-524-5p
- hsa-miR-23a-3p
- hsa-miR-449a
- hsa-miR-124-3p
- hsa-miR-375-3p
- hsa-miR-34c-5p
- hsa-miR-21-5p
- hsa-miR-98-5p
- hsa-miR-34b-3p
- hsa-miR-326

microRNA set: GO2000737 negative regulation of stem cell differentiation
